# GOMF_NARROW_PORE_CHANNEL_ACTIVITY

Organism: Mus musculus
Source: MSigDB 2026.2.Mm, GO molecular function

narrow pore channel activity

Members (16):
- Kcnk3 (potassium channel, subfamily K, member 3)
- Kcnk2 (potassium channel, subfamily K, member 2)
- Kcnk10 (potassium channel, subfamily K, member 10)
- Kcnk13 (potassium channel, subfamily K, member 13)
- Slc7a11 (solute carrier family 7 (cationic amino acid transporter, y+ system), member 11)
- Nalcn (sodium leak channel, non-selective)
- Kcnk7 (potassium channel, subfamily K, member 7)
- Kcnk4 (potassium channel, subfamily K, member 4)
- Kcnk16 (potassium channel, subfamily K, member 16)
- Kcnk9 (potassium channel, subfamily K, member 9)
- Kcnk6 (potassium inwardly-rectifying channel, subfamily K, member 6)
- Kcnk1 (potassium channel, subfamily K, member 1)
- Panx1 (pannexin 1)
- Kcnk18 (potassium channel, subfamily K, member 18)
- Rhag (Rh associated glycoprotein)
- Tmem175 (transmembrane protein 175)

Exact source: GO:0022842
